Organism: Bos taurus
Source: Gene Ontology annotations
Aspect: biological process
Evidence codes: IEA electronic annotation

Genes annotated directly (1):
- EIPR1 (EARP complex and GARP complex interacting protein 1): involved in, IEA

GO term: positive regulation of retrograde transport, endosome to Golgi
Any process that activates or increases the frequency, rate or extent of retrograde transport, endosome to Golgi.
Identifier: GO:1905281
Synonyms: positive regulation of retrograde (endosome to Golgi) transport; up regulation of retrograde (endosome to Golgi) transport; up regulation of retrograde transport, endosome to Golgi; up-regulation of retrograde (endosome to Golgi) transport; up-regulation of retrograde transport, endosome to Golgi; upregulation of retrograde (endosome to Golgi) transport
Parent terms: is a positive regulation of intracellular transport; is a regulation of retrograde transport, endosome to Golgi
Regulates: positively regulates retrograde transport, endosome to Golgi
